MGI Mammalian Phenotype 2017
Organism: Mus musculus
Source: Enrichr
Each entry lists genes associated with a phenotype.

Col2a1, Twsg1, Nkx3-2 (MP:0004711 persistence of notochord tissue)
Notch1, THUMPD3-AS1, Shh, Stil, Rttn (MP:0004712 notochord degeneration)
T, Apc, Zic3, Gdf3, Axin1, Epha2 (MP:0004713 split notochord)
THUMPD3-AS1, Wnt3a, Dact1, Noto (MP:0004714 truncated notochord)
Gabrb3, Kcnj10, Lama2, Adgrg6, Igf1, Atp2b2, Cacna1d, Sod1 (MP:0004716 abnormal cochlear nerve morphology)
Bdnf, Tbx10, Chd7 (MP:0004718 abnormal vestibular nerve morphology)
Wdr1, Rab27a, Hps4 (MP:0004721 abnormal platelet dense granule morphology)
Bloc1s6, Zfpm1, Rab27a, Ap3d1, Rab27b (MP:0004722 abnormal platelet dense granule number)
Bloc1s6, Slc35d3, Rab27a, Hps4, Ap3d1, Rab27b, Slc7a11, Lyst (MP:0004725 decreased platelet serotonin level)
Ar, Pax8, Kiss1r, Wnt9b, Gata2, Pax2 (MP:0004727 absent epididymis)
Hexb, Esr1, Lgr4 (MP:0004728 abnormal efferent ductules of testis morphology)
Atp4b, Atp4a, Sst, Kcne2, Kcnq1, Cckbr, Mcoln1 (MP:0004731 increased circulating gastrin level)
Acan, Gabrb3, Ntrk3, Psap, Calca, Kcnma1, Slitrk6, Cacna1d (MP:0004746 abnormal cochlear IHC afferent innervation pattern)
Ceacam16, Cdkn2d, Usp53, Slc26a4 (MP:0004749 nonsyndromic hearing loss)
Lmx1a, Marveld2, Igf1, Atp2b2 (MP:0004750 syndromic hearing loss)
Ifng, Map7, Tnfrsf14 (MP:0004752 decreased length of allograft survival)
Slc12a3, Arhgdia, Psap, Tfcp2l1, Pou3f3, Bmp7 (MP:0004757 abnormal distal convoluted tubule morphology)
Egr1, Ywhae, Gadd45a, Mif, Prickle1, Sptbn1, Atr (MP:0004759 decreased mitotic index)
B4galt1, Ednrb, Ccp110, Aurka, Kat8, Nusap1, Sirt1 (MP:0004760 increased mitotic index)
Il1rl1, F2rl1, AQP12A, Pax6, Tlr5, Slc39a5 (MP:0004761 increased susceptibility to induced pancreatitis)
Pla2g15, Adgrf5, Smpd1, Abcg1, Asah1, Ldlr (MP:0004778 increased macrophage derived foam cell number)
Sftpb, Abca3, Npc2, Sftpd, Adgrf5, Crh (MP:0004781 abnormal surfactant composition)
Cdon, Bmp7, Disp1 (MP:0004790 absent upper incisors)
Pax9, Satb2, Nfic, Fst (MP:0004791 absent lower incisors)
Fgf7, Kif1a, Ap1s2, Fgf22, Fgfr2, Syn1 (MP:0004793 abnormal synaptic vesicle clustering)
Pcna, Nanos3, Fancl, Kitl, Trim37, Prdm14, Brca2, Mad2l2 (MP:0004806 absent germ cells)
Cplx1, Rims1, Cacna1a, Rln3, Stx1b, Shank3, Pcdh17 (MP:0004807 abnormal paired-pulse inhibition)
Bloc1s6, Ctnna2, Kcna10 (MP:0004812 abnormal linear vestibular evoked potential)
Sgcg, Pcsk1, Inpp5k, Mstn, Dnm2, Clcn1, Fbn2 (MP:0004818 increased skeletal muscle mass)
Ifngr1, Nfe2l2, Cd200 (MP:0004821 increased susceptibility to experimental autoimmune uveoretinitis)
Il1r1, Spp1, Il27ra (MP:0004822 decreased susceptibility to experimental autoimmune uveoretinitis)
Il1b, Ifngr1, HLA-DQB1 (MP:0004824 decreased susceptibility to experimental autoimmune myasthenia gravis)
Fcgr2b, Prkcd, Cd72, Mir210, Was, Lig4, Ptpn6, Ro60 (MP:0004829 increased anti-chromatin antibody level)
Nfic, Bcl11b, Wwp2, Fgfr3, Lpar1, Fgfr2 (MP:0004831 long incisors)
Tiparp, Cdh5, Chic2, Nr1h3, Star, Acsl4, Foxo3, Men1 (MP:0004832 enlarged ovary)
Nr1h3, Hsf2, Fshr, Arid4a, Fanca, Esr1, Cyp19a1, Inha (MP:0004834 ovary hemorrhage)
Slc5a7, Col13a1, Chat, Slc17a8, Slc18a3 (MP:0004836 abnormal synaptic acetylcholine release)
Pkhd1, Tnip1, Map3k14, Chd2, Sav1 (MP:0004839 bile duct hyperplasia)
Spdef, Fen1, Nrip1, Hprt1 (MP:0004843 abnormal Paneth cell morphology)
Mylpf, Met, Pax3 (MP:0004846 absent skeletal muscle)
